# optic atrophy 3

Organism: Homo sapiens
Source: Alliance of Genome Resources disease annotations
Evidence codes: IAGP association of genotype and phenotype

An optic atrophy characterized by optic atrophy and cataract that has material basis in heterozygous mutation in the OPA3 gene on chromosome 19q13.32.

Associated genes (1):
- OPA3 (outer mitochondrial membrane lipid metabolism regulator OPA3): implicated, IAGP

Identifier: DOID:0111433
Synonyms: ADOAC; autosomal dominant optic atrophy type 3; OPA3; OPA3, autosomal dominant; optic atrophy 3, autosomal dominant; optic atrophy 3 with cataract
Parent terms: is a autosomal dominant disease; is a cataract; is a Hereditary Optic Atrophies
